GO term: negative regulation of cell growth
Species: Danio rerio
Database: Gene Ontology annotations
Description: Any process that stops, prevents, or reduces the frequency, rate, extent or direction of cell growth.
Identifier: GO:0030308
Synonyms: down regulation of cell growth; down-regulation of cell growth; downregulation of cell growth
Parent terms: is a regulation of cell growth; is a negative regulation of growth; is a negative regulation of cellular process
Regulates: negatively regulates cell growth
Child terms with annotated genes: negative regulation of axon extension (5); negative regulation of collateral sprouting (2)
Aspect: biological process
Evidence codes: IBA biological aspect of ancestor; ISS sequence or structural similarity

Genes annotated directly (4):
- minar1 (membrane integral NOTCH2 associated receptor 1): involved in, ISS
- osgin2 (oxidative stress induced growth inhibitor family member 2): involved in, IBA
- nme6 (NME/NM23 nucleoside diphosphate kinase 6): involved in, IBA
- sh3bp4a (SH3-domain binding protein 4a): involved in, ISS

Further genes annotated to more specific terms (5):
dip2ba, epha4a, epha4b, slit3, tncb
